MPO Gene-Phenotype Associations
Organism: Mus musculus (genes given as human orthologs)
Source: Harmonizome
observed phenotypes of transgenic mice collected from mouse phenotyping studies

WHRN, NDUFS3, PCMT1, TCEAL5 (decreased circulating creatine kinase level; a reduction in the concentration in the blood of an enzyme that catalyzes the reversible transfer of creatine to phosphocreatine (Mammalian Phenotype Ontology, MP_0010091))
CSF2, PEPD (abnormal aorta collagen fibril morphology; any structural anomaly of the connective tissue bundles in the extracellular matrix of aorta tissue that are composed of collagen, and play a role in tissue strength and elasticity (Mammalian Phenotype Ontology, MP_0011640))
SLC5A3 (absent phrenic nerve; absence of the motor, sensory and sympathetic neuron axons that project to the diaphragm and other tissues (Mammalian Phenotype Ontology, MP_0001079))
IL10 (decreased incidence of tumors by uv induction; lower than normal frequency of tumor incidence induced by exposure to ultraviolet light (Mammalian Phenotype Ontology, MP_0004504))
CTSV (dilated lymph node medullary sinus; the luminal space of the lymph node medulla is increased in volume or area, usually with an increase in contained fluid (Mammalian Phenotype Ontology, MP_0011223))
H1-2, PMAIP1 (decreased cellular sensitivity to x-ray irradiation; decreased incidence of cell death following exposure to X-ray irradiation (Mammalian Phenotype Ontology, MP_0004587))
APOE, CBY1, SFTPC (abnormal lung hysteresivity; anomaly in the lung tissue property defined as the ratio of dissipated energy to stored energy over a respiratory cycle; it can be measured as the area enclosed by a pressure-volume loop of the lung, and is dependent on composition and microstructure of the tissue components such as the elastic connective tissue (Mammalian Phenotype Ontology, MP_0010950))
NTRK2 (abnormal hair-down neuron morphology; anomaly of the subcutaneous mechanosensitive D-hair (down-hair) neurons, which innervate hair follicles, and are characterized by a large-amplitude Cav3.2 T-current involved in the amplification of slow-moving and/or light touch stimuli (Mammalian Phenotype Ontology, MP_0000979))
DRD2 (decreased lactotroph cell size; reduced growth or small size of an acidophilic cell of the anterior pituitary that produces prolactin (Mammalian Phenotype Ontology, MP_0008423))
ID1, STAT1, TNFRSF1A (tumor regression; a decrease in tumor size from a formerly larger state and/or a decrease in the extent of tumors in the body (Mammalian Phenotype Ontology, MP_0010537))
EDN1, EDNRA, FGF10, FGFR2, PITX1, SATB2 (absent submandibular gland; absence of either of the large major salivary glands situated beneath the mandible (Mammalian Phenotype Ontology, MP_0009524))
DEGS1, ERCC1, HNF1A, PKD1, RELB, SELENOP (decreased liver function; Reduced ability of the liver to perform its functions. (Human Phenotype Ontology, HP_0001410))
FLT1 (abnormal yolk sac hematopoietic stem cell morphology; any structural anomaly of a hematopoietic stem found in the yolk sac (Mammalian Phenotype Ontology, MP_0011247))
GCK, INSR, LEPR, SIM1 (increased glycosylated hemoglobin level; greater than normal blood concentration of a modified form of hemoglobin with an attached saccharide molecule (Mammalian Phenotype Ontology, MP_0006353))
FUT9 (increased neuronal stem cell self-renewal; an increased rate in the process by which stem cells divide and proliferate to make more stem cells, perpetuating an increase in the stem cell pool; self-renewal is division with maintenance of the undifferentiated state (Mammalian Phenotype Ontology, MP_0012206))
BMPR1B, KPNA1, TIMP1 (abnormal endometrial gland development; aberrant formation or incomplete differentiation of the simple or branched tubular glands found in the mucus membrane of the uterus (Mammalian Phenotype Ontology, MP_0013400))
NPR3 (elongated vertebral column; increased rostral-caudal length of the complete structure forming the rostral-caudal axis of the skeleton formed from the alternating segments of vertebra and intervertebral discs which support the spinal cord (Mammalian Phenotype Ontology, MP_0008771))
GPR26, MBOAT4 (decreased circulating ghrelin level; less than the normal blood concentration of the peptide hormone produced mainly by P/D1 cells lining the fundus of the stomach and epsilon cells of the pancreas that normally stimulates hunger and serves as a potent stimulator of growth hormone from the anterior pituitary gland (Mammalian Phenotype Ontology, MP_0011613))
CD109, ZDHHC21 (sebaceous gland hyperplasia; overdevelopment and increased size of the sebum secreting glands of the hair shaft, usually due to an increase in the number of cells (Mammalian Phenotype Ontology, MP_0009794))
CBY1 (abnormal lung tissue damping; anomaly in the respiratory mechanical parameter (G) that is closely related to tissue resistance and reflects the energy dissipation in the lung tissues (Mammalian Phenotype Ontology, MP_0011046))
CACNA2D2, NF1 (skeletal muscle hypoplasia; underdevelopment or decreased size of the skeletal muscle, usually due an decreased number of cells (Mammalian Phenotype Ontology, MP_0009460))
CCNG1, MYD88, TERT, TLR2 (decreased liver tumor incidence; less than the expected number of neoplams in the liver, usually in the form of a distinct mass, in a specific population in a given time period (Mammalian Phenotype Ontology, MP_0010266))
CASR (pigmented parathyroid gland; presence of melanocytes and/or melanin in either of the two small, paired endocrine glands, usually found embedded in the connective tissue capsule on the posterior surface of the thyroid gland; they secrete parathyroid hormone (PTH) that regulates calcium and phosphorous metabolism (Mammalian Phenotype Ontology, MP_0003114))
DMD, SGCA (abnormal circulating pyruvate kinase level; abnormal concentration in the blood of the phosphotransferase in the glycolytic pathway that catalyzes the transfer of phosphate from phosphoenolpyruvate to ADP, forming ATP and p; deficiency results in hemolytic anemia (Mammalian Phenotype Ontology, MP_0010106))
BMAL1, COL11A1, FBN1, FGFR3, FSTL1, HDAC4 (abnormal costal cartilage morphology; any structural anomaly of the nonvascular, resilient, flexible hyaline connective tissue that connects the end of a true rib to the sternum or the end of a false rib with the with the lower border of the costal cartilage above it (Mammalian Phenotype Ontology, MP_0006432))
HOXA1, HOXB1, HOXB2, PHOX2B (absent facial nerve; absence of the sensory and motor nerve that supplies the muscles of facial expression and the expression and taste at the anterior two-thirds of the tongue (Mammalian Phenotype Ontology, MP_0004561))
GCK, INSR, LEPR, SIM1 (abnormal glycosylated hemoglobin level; aberrant concentration in the blood of modified form of hemoglobin with an attached saccharide molecule; this is commonly used to estimate blood glucose levels over the lifespan of the red blood cell (Mammalian Phenotype Ontology, MP_0006351))
HYOU1, IL6, KCNJ6, PRKN, PITX3 (abnormal substantia nigra pars compacta morphology; any structural anomaly of the posterior (dorsal) part of grey matter of the substantia nigra which contains large, polygonal, and densely packed dopamine-producing cells; pars compacta neurons are pigmented in many species (Mammalian Phenotype Ontology, MP_0013219))
EDN1, EDNRA, MSX1 (cleft chin; incomplete fusion of the chin; usually a fissure (Mammalian Phenotype Ontology, MP_0000114))
ARHGAP33, ATP2B2, CHRM1, SPTBN4, TUBA1A (abnormal auditory cortex morphology; any structural anomaly in the region of the cerebral cortex that receives the auditory radiation from the medial geniculate body, a thalamic cell group receiving auditory input from the cochlear nuclei in the rhombencephalon and is responsible for processing of auditory (sound) information (Mammalian Phenotype Ontology, MP_0004631))
